ovarian sheath
Drosophila melanogaster, FlyBase phenotype annotations (phenotypic class, or the anatomical structure affected)

A tubular structure which surrounds the ovarian basement membrane (tunica propria) around each ovariole (Cummings, 1974). The main part of the sheath is a layer consisting mainly of circular and longitudinal muscle fibers and tracheoles (Cummings, 1974). This is sandwiched between two thin, acellular elastic membranes (Cummings, 1974).

Identifier: FBbt:00004896
Synonyms: epithelial sheath; ovariole sheath
Parent terms: is a gonadal sheath; is a female-specific anatomical entity; part of ovary
Child terms with annotated genes: median layer of ovarian sheath (1)

Genes whose perturbation gives this phenotype (4):
- Wnt4 (Wnt oncogene analog 4): Wnt4<unspecified> PMID:11970894
- Chsy (Chondroitin sulfate synthase): Chsy<2> PMID:37694610
- tj (traffic jam): tj<PL3> (ectopic) PMID:14578908
- Lmx1a (LIM homeobox transcription factor 1 alpha): Lmx1a<Δ1> (adult stage) PMID:29615466

Further genes annotated to more specific terms (1):
Stat92E
